# activation of plasma proteins involved in acute inflammatory response

Organism: Macaca mulatta
Source: Gene Ontology annotations
Aspect: biological process
Evidence codes: IEA electronic annotation

Any process activating plasma proteins by proteolysis as part of an acute inflammatory response.

Genes annotated directly (1):
- F3 (coagulation factor III, tissue factor): involved in, IEA

Identifier: GO:0002541
Parent terms: is a protein processing; part of acute inflammatory response
